Disease: Xeroderma pigmentosum, group A
Species: Homo sapiens
Database: DisGeNET, all sources
UMLS: C0268135
Class: Disease or Syndrome

Score 0.3 or more (1):
- XPA (XPA, DNA damage recognition and repair factor)

Score 0.1 to 0.3 (1):
XPC

Score below 0.1, mostly text-mined (46):
ERCC1, ERCC2, NR1H2, POLH, TP53, PARP1, ATM, BCL2, CYP1A1, DHFR, ERCC4, XRCC1, XRCC6P5, XIAP, ATR, CDH1, CYP2A6, ERCC3, ERCC5, GAPDH, GTF2H1, GTF2H2, GTF2H3, GTF2H4, H1-0,
HIF1A, IGF2, MPO, ABCC1, MT-CO2, PCNA, ABCB1, PTGS2, TGFBR1, XDH, XRCC3, CEP164, SMG1, SIRT1, MMD, XAF1, XAB2, ACF, GTF2H5, LINC01672, MTCO2P12
